Preaxial hand polydactyly
Homo sapiens, Human Phenotype Ontology gene annotations

Supernumerary digits located at the radial side of the hand. Polydactyly (supernumerary digits) involving the thumb occurs in many distinct forms of high variability and severity. Ranging from fleshy nubbins over varying degrees of partial duplication/splitting to completely duplicated or even triplicated thumbs or preaxial (on the radial side of the hand) supernumerary digits.

Identifier: HP:0001177
Synonyms: Extra thumb; Polydactyly affecting the thumb; Preaxial polydactyly of hands; Supernumerary thumb; thumb polydactyly
Parent terms: is a Hand polydactyly; is a Abnormal thumb morphology; is a Preaxial polydactyly

Genes with this phenotype in their diseases (62):
- CEP290 (centrosomal protein 290): Meckel syndrome (ORPHA:564, occasional)
- GLI3 (GLI family zinc finger 3): Greig cephalopolysyndactyly syndrome (OMIM:175700, 3/51); Greig cephalopolysyndactyly syndrome (ORPHA:380, occasional); polydactyly, postaxial, type A1 (OMIM:174200, 1/3)
- SALL4 (spalt like transcription factor 4): Duane retraction syndrome (ORPHA:233, occasional); Acro-renal-ocular syndrome (ORPHA:959, frequent); IVIC syndrome (ORPHA:2307, occasional)
- HOXD13 (homeobox D13): VACTERL/VATER association (ORPHA:887, occasional)
- CHN1 (chimerin 1): Duane retraction syndrome (ORPHA:233, occasional)
- TXNDC15 (thioredoxin domain containing 15): Meckel syndrome (ORPHA:564, occasional)
- EXTL3 (exostosin like glycosyltransferase 3): Skeletal dysplasia-T-cell immunodeficiency-developmental delay syndrome (ORPHA:508533, occasional)
- TMEM107 (transmembrane protein 107): Meckel syndrome (ORPHA:564, occasional)
- FANCD2 (FA complementation group D2): Fanconi anemia complementation group D2 (OMIM:227646, 3/29)
- LETM1 (leucine zipper and EF-hand containing transmembrane protein 1): Wolf-Hirschhorn syndrome (ORPHA:280, frequent); Wolf-Hirschhorn syndrome (OMIM:194190, occasional)
- SALL1 (spalt like transcription factor 1): Townes-Brocks syndrome 1 (OMIM:107480, 11/18); Townes-Brocks syndrome (ORPHA:857, very frequent)
- SMO (smoothened, frizzled class receptor): Curry-Jones syndrome (OMIM:601707, 1/10); Curry-Jones syndrome (ORPHA:1553, occasional)
- PUF60 (poly(U) binding splicing factor 60): Intellectual disability-cardiac anomalies-short stature-joint laxity syndrome (ORPHA:508498, occasional)
- TCTN3 (tectonic family member 3): Orofaciodigital syndrome type 4 (ORPHA:2753, very frequent); Meckel syndrome (ORPHA:564, occasional)
- NELFA (negative elongation factor complex member A): Wolf-Hirschhorn syndrome (ORPHA:280, frequent)
- RPGRIP1 (RPGR interacting protein 1): Meckel syndrome (ORPHA:564, occasional)
- MAFB (MAF bZIP transcription factor B): Duane retraction syndrome (ORPHA:233, occasional)
- FGFRL1 (fibroblast growth factor receptor like 1): Wolf-Hirschhorn syndrome (OMIM:194190, occasional)
- HEATR3 (HEAT repeat containing 3): Diamond-Blackfan anemia 21 (OMIM:620072, 1/6)
- TMEM231 (transmembrane protein 231): Meckel syndrome (ORPHA:564, occasional)
- CDC45 (cell division cycle 45): Meier-Gorlin syndrome 7 (OMIM:617063, 1/15)
- DYNC2I2 (dynein 2 intermediate chain 2): Short rib-polydactyly syndrome, Verma-Naumoff type (ORPHA:93271, occasional)
- KIF7 (kinesin family member 7): acrocallosal syndrome (OMIM:200990, very frequent)
- TMEM67 (transmembrane protein 67): Meckel syndrome (ORPHA:564, occasional)
- EFTUD2 (elongation factor Tu GTP binding domain containing 2): mandibulofacial dysostosis-microcephaly syndrome (OMIM:610536); Mandibulofacial dysostosis-microcephaly syndrome (ORPHA:79113, frequent)
- CTBP1 (C-terminal binding protein 1): Wolf-Hirschhorn syndrome (ORPHA:280, frequent); Wolf-Hirschhorn syndrome (OMIM:194190, occasional)
- IFT80 (intraflagellar transport 80): Short rib-polydactyly syndrome, Verma-Naumoff type (ORPHA:93271, occasional)
- OFD1 (OFD1 centriole and centriolar satellite protein): Orofaciodigital syndrome type 1 (ORPHA:2750, occasional)
- RAB34 (RAB34, member RAS oncogene family): orofaciodigital syndrome 20 (OMIM:620718, 4/4)
- TMEM216 (transmembrane protein 216): Meckel syndrome (ORPHA:564, occasional)
- CSPP1 (centrosome and spindle pole associated protein 1): Meckel syndrome (ORPHA:564, occasional)
- WHCR (Wolf-Hirschhorn syndrome): Wolf-Hirschhorn syndrome (OMIM:194190, occasional)
- TCTN2 (tectonic family member 2): Meckel syndrome (ORPHA:564, occasional)
- DYNC2I1 (dynein 2 intermediate chain 1): Short rib-polydactyly syndrome, Verma-Naumoff type (ORPHA:93271, occasional)
- NSD2 (nuclear receptor binding SET domain protein 2): Wolf-Hirschhorn syndrome (ORPHA:280, frequent); Wolf-Hirschhorn syndrome (OMIM:194190, occasional)
- HYLS1 (HYLS1 centriolar and ciliogenesis associated): hydrolethalus syndrome 1 (OMIM:236680, 36/56)
- CPLX1 (complexin 1): Wolf-Hirschhorn syndrome (ORPHA:280, frequent); Wolf-Hirschhorn syndrome (OMIM:194190, occasional)
- NEK1 (NIMA related kinase 1): short-rib thoracic dysplasia 6 with or without polydactyly (OMIM:263520); orofaciodigital syndrome II (OMIM:252100, frequent)
- PHF8 (PHD finger protein 8): X-linked intellectual disability, Siderius type (ORPHA:85287, occasional)
- WDR35 (WD repeat domain 35): Short rib-polydactyly syndrome, Verma-Naumoff type (ORPHA:93271, occasional)
- B9D2 (B9 domain containing 2): Meckel syndrome (ORPHA:564, occasional)
- TFAP2A (transcription factor AP-2 alpha): branchiooculofacial syndrome (OMIM:113620); Branchio-oculo-facial syndrome (ORPHA:1297, occasional)
- RPGRIP1L (RPGRIP1 like): Meckel syndrome (ORPHA:564, occasional)
- MKS1 (MKS transition zone complex subunit 1): Meckel syndrome (ORPHA:564, occasional)
- CC2D2A (coiled-coil and C2 domain containing 2A): Meckel syndrome (ORPHA:564, occasional)
- ZNF699 (zinc finger protein 699): DEGCAGS syndrome (OMIM:619488, 1/13)
- DYNC2H1 (dynein cytoplasmic 2 heavy chain 1): Short rib-polydactyly syndrome, Verma-Naumoff type (ORPHA:93271, occasional)
- B9D1 (B9 domain containing 1): Meckel syndrome (ORPHA:564, occasional)
- HEPACAM (hepatic and glial cell adhesion molecule): Macrocephaly-intellectual disability-autism syndrome (ORPHA:210548, very rare)
- TCTN1 (tectonic family member 1): Meckel syndrome (ORPHA:564, occasional)
- PTEN (phosphatase and tensin homolog): Macrocephaly-intellectual disability-autism syndrome (ORPHA:210548, very rare)
- PIGG (phosphatidylinositol glycan anchor biosynthesis class G (EMM blood group)): Wolf-Hirschhorn syndrome (ORPHA:280, frequent)
- GLI1 (GLI family zinc finger 1): polydactyly of a biphalangeal thumb (OMIM:174400)
- TMEM237 (transmembrane protein 237): Meckel syndrome (ORPHA:564, occasional)
- LEF1 (lymphoid enhancer binding factor 1): Ectodermal dysplasia 17 with or without limb malformations (OMIM:621224, 1/1)
- GeneID:105804841: polydactyly of a triphalangeal thumb (OMIM:174500, very frequent)
- GJA1 (gap junction protein alpha 1): Oculodentodigital dysplasia (ORPHA:2710, occasional)
- BHLHA9 (basic helix-loop-helix family member a9): Tibial aplasia-ectrodactyly syndrome (ORPHA:3329, occasional)
- LMBR1 (limb development membrane protein 1): Laurin-Sandrow syndrome (ORPHA:2378, very frequent); triphalangeal thumb-polysyndactyly syndrome (OMIM:190605, 3/12)
- DACT1 (dishevelled binding antagonist of beta catenin 1): Townes-Brocks syndrome (ORPHA:857, very frequent)
- FGFR2 (fibroblast growth factor receptor 2): Apert syndrome (OMIM:101200, occasional)
- CPLANE1 (ciliogenesis and planar polarity effector complex subunit 1): orofaciodigital syndrome type 6 (OMIM:277170, 2/12)

Genes in whose patients this phenotype was looked for and not seen (3):
- GLI3 : Pallister-Hall syndrome (OMIM:146510, 0/20)
- ZRSR2 (zinc finger CCCH-type, RNA binding motif and serine/arginine rich 2): orofaciodigital syndrome 21 (OMIM:301132, 0/7)
- ZSWIM6 (zinc finger SWIM-type containing 6): acromelic frontonasal dysostosis (OMIM:603671, 0/6)
